GO term: RNA endonuclease activity producing 5'-phosphomonoesters, hydrolytic mechanism
Species: Xenopus tropicalis
Database: Gene Ontology annotations
Description: Catalysis of the hydrolysis of ester linkages within ribonucleic acids by creating internal breaks to yield 5'-phosphomonoesters.
Identifier: GO:0016891
Synonyms: endoribonuclease activity, producing 5'-phosphomonoesters
Parent terms: is a RNA endonuclease activity; is a hydrolase activity, acting on ester bonds
Child terms with annotated genes: RNA-DNA hybrid ribonuclease activity (50); ribonuclease III activity (3); ribonuclease P activity (5); RNA lariat debranching enzyme activity (1); 3'-tRNA processing endoribonuclease activity (2); endoribonuclease activity, cleaving siRNA-paired mRNA (1); phosphodiesterase decapping endonuclease activity (2)
Aspect: molecular function
Evidence codes: IBA biological aspect of ancestor; IEA electronic annotation

Genes annotated directly (5):
- dicer1 (dicer 1, ribonuclease III): enables, IEA
- pld6 (phospholipase D family member 6): enables, IBA
- ago2 (argonaute 2, RISC catalytic component): enables, IEA
- elac1 (elaC ribonuclease Z 1): enables, IEA
- endov (endonuclease V): enables, IBA

Further genes annotated to more specific terms (61):
- rnaseh1 (ribonuclease H1)
- LOC116408039 (uncharacterized protein K02A2.6-like)
- prorp (protein only RNase P catalytic subunit)
- LOC108647431 (uncharacterized protein K02A2.6-like)
- rnaseh2a (ribonuclease H2 subunit A)
- LOC105946367 (retrovirus-related Pol polyprotein from transposon 412)
- LOC108648300 (uncharacterized protein K02A2.6-like)
- peg10 (transposon Tf2-1 polyprotein)
- LOC116411644 (uncharacterized LOC116411644)
- LOC108645137 (uncharacterized protein K02A2.6-like)
- LOC108647387 (transposon Ty3-I Gag-Pol polyprotein)
- LOC105946248 (uncharacterized protein K02A2.6-like)
- LOC116411722 (uncharacterized protein K02A2.6-like)
- LOC116411595 (uncharacterized LOC116411595)
- LOC101734301 (flap endonuclease 1)
- rpp14 (ribonuclease P/MRP 14kDa subunit)
- LOC116410834 (uncharacterized LOC116410834)
- LOC116407696 (uncharacterized LOC116407696)
- LOC105947558 (protein NYNRIN-like)
- mrpl44 (mitochondrial ribosomal protein L44)
- drosha (drosha ribonuclease type III)
- LOC100494601 (uncharacterized protein K02A2.6-like)
- LOC116411676 (uncharacterized LOC116411676)
- LOC108644818 (transposon Tf2-1 polyprotein)
- LOC105945812 (uncharacterized protein K02A2.6-like)
- LOC116408824 (uncharacterized LOC116408824)
- LOC101734517 (uncharacterized LOC101734517)
- LOC105947845 (retrovirus-related Pol polyprotein from transposon opus)
- LOC100494190 (uncharacterized protein K02A2.6-like)
- LOC116410219 (uncharacterized LOC116410219)
- LOC108647426 (uncharacterized LOC108647426)
- LOC101735039 (endogenous retrovirus group K member 6 Pol protein)
- fen1 (flap structure-specific endonuclease 1)
- LOC116407661 (uncharacterized LOC116407661)
- LOC116412356 (uncharacterized protein K02A2.6-like)
- LOC101733980 (uncharacterized protein K02A2.6)
- LOC101733107 (uncharacterized LOC101733107)
- rpp21 (ribonuclease P/MRP 21kDa subunit)
- LOC105947938 (uncharacterized protein K02A2.6)
- dbr1 (debranching RNA lariats 1)
- cuta (cutA divalent cation tolerance homolog)
- nudt16 (nudix hydrolase 16)
- LOC116406653 (uncharacterized LOC116406653)
- LOC105947003 (uncharacterized LOC105947003)
- LOC105948087 (uncharacterized LOC105948087)
- LOC116411687 (uncharacterized LOC116411687)
- LOC108648175 (uncharacterized LOC108648175)
- LOC108645679 (uncharacterized protein K02A2.6-like)
- LOC116406901 (uncharacterized LOC116406901)
- LOC100493932 (ribonuclease H1-like)
- LOC116410983 (uncharacterized LOC116410983)
- LOC101731022 (lamina-associated polypeptide 2)
- rtl1 (transposon Tf2-1 polyprotein)
- elac2 (elaC ribonuclease Z 2)
- LOC105947537 (uncharacterized protein K02A2.6-like)
- rnaseh1.2 (ribonuclease H1 gene 2)
- LOC116412005 (uncharacterized LOC116412005)
- LOC116406519 (uncharacterized LOC116406519)
- rpp38 (ribonuclease P/MRP 38kDa subunit)
- rpp40 (ribonuclease P/MRP 40kDa subunit)
- LOC116407638 (uncharacterized LOC116407638)
